RUNX3 (RUNX family transcription factor 3)
Homo sapiens, TFLink, small-scale evidence

Targets (33):
- MMP9 (matrix metallopeptidase 9): chromatin immunoprecipitation assay, inferred by curator [ReMap, TRRUST]; PMID 29087512, 29126285, 21128246
- CIITA (class II major histocompatibility complex transactivator): chromatin immunoprecipitation assay, inferred by curator [FANTOM4_via_DoRothEA, GTRD, ReMap]; PMID 11777970, 29126285, 27924024, 20211142
- CD6 (CD6 molecule): chromatin immunoprecipitation assay, inferred by curator [GTRD, ReMap, TRRUST]; PMID 27924024, 29087512, 29126285, 19446338
- ING4 (inhibitor of growth family member 4): chromatin immunoprecipitation assay, inferred by curator [GTRD, ReMap, TRRUST]; PMID 29087512, 17956589, 29126285, 27924024
- PEA15 (proliferation and apoptosis adaptor protein 15): chromatin immunoprecipitation assay, inferred by curator [ReMap, TRRUST]; PMID 29087512, 17956589, 29126285
- TXN2 (thioredoxin 2): chromatin immunoprecipitation assay, inferred by curator [GTRD, TRRUST]; PMID 17956589, 29087512, 27924024
- CAPN10 (calpain 10): chromatin immunoprecipitation assay, inferred by curator [ReMap, TRRUST]; PMID 29087512, 17956589, 29126285
- RUNX1 (RUNX family transcription factor 1): chromatin immunoprecipitation assay, inferred by curator [GTRD, ReMap, TRRUST]; PMID 19403666, 29126285, 15688019, 27924024, 29087512
- WNT4 (Wnt family member 4): inferred by curator [TRRUST]; PMID 22171134, 29087512
- CD36 (CD36 molecule (CD36 blood group)): chromatin immunoprecipitation assay, inferred by curator [GTRD, TRRUST]; PMID 29087512, 27924024, 16887969
- TIAL1 (TIA1 cytotoxic granule associated RNA binding protein like 1): chromatin immunoprecipitation assay, inferred by curator [GTRD, ReMap, TRRUST]; PMID 29087512, 17956589, 29126285, 27924024
- HSPD1 (heat shock protein family D (Hsp60) member 1): chromatin immunoprecipitation assay, inferred by curator [GTRD, TRRUST]; PMID 17956589, 29087512, 27924024
- CDKN1A (cyclin dependent kinase inhibitor 1A): chromatin immunoprecipitation assay, inferred by curator [GTRD, TRRUST]; PMID 18570183, 27924024, 29087512, 20599712
- MYC (MYC proto-oncogene, bHLH transcription factor): chromatin immunoprecipitation assay, inferred by curator [ReMap, TRRUST]; PMID 29087512, 20442291, 29126285
- FADD (Fas associated via death domain): chromatin immunoprecipitation assay, inferred by curator [ReMap, TRRUST]; PMID 29087512, 17956589, 29126285
- TIMP1 (TIMP metallopeptidase inhibitor 1): chromatin immunoprecipitation assay, inferred by curator [GTRD, ReMap, TRRUST]; PMID 29087512, 29126285, 27924024, 21128246
- CASP7 (caspase 7): chromatin immunoprecipitation assay, inferred by curator [ReMap, TRRUST]; PMID 15930301, 29087512, 29126285
- TCF7L2 (transcription factor 7 like 2): inferred by curator [TRRUST]; PMID 24447505, 29087512
- CLEC4G (C-type lectin domain family 4 member G): inferred by curator [TRRUST]; PMID 29087512, 19111020
- CLDN7 (claudin 7): inferred by curator [TRRUST]; PMID 19706291, 29087512
- CCND1 (cyclin D1): chromatin immunoprecipitation assay, inferred by curator [GTRD, TRRUST]; PMID 15930301, 29087512, 27924024
- GATD3 (glutamine amidotransferase class 1 domain containing 3): chromatin immunoprecipitation assay, inferred by curator [GTRD, TRRUST]; PMID 29087512, 19800882, 27924024
- CASP2 (caspase 2): chromatin immunoprecipitation assay, inferred by curator [GTRD, TRRUST]; PMID 17956589, 29087512, 27924024
- JAG1 (jagged canonical Notch ligand 1): chromatin immunoprecipitation assay, inferred by curator [ReMap, TRRUST]; PMID 29087512, 29126285, 21637926
- HES1 (hes family bHLH transcription factor 1): chromatin immunoprecipitation assay, inferred by curator [GTRD, ReMap, TRRUST]; PMID 29126285, 29087512, 19800882, 27924024
- ING1 (inhibitor of growth family member 1): chromatin immunoprecipitation assay, inferred by curator [GTRD, ReMap, TRRUST]; PMID 29087512, 17956589, 29126285, 27924024
- TCF4 (transcription factor 4): chromatin immunoprecipitation assay, inferred by curator [GTRD, ReMap, TRRUST]; PMID 24447505, 29087512, 29126285, 27924024
- TRAF6 (TNF receptor associated factor 6): chromatin immunoprecipitation assay, inferred by curator [GTRD, ReMap, TRRUST]; PMID 29087512, 17956589, 29126285, 27924024
- CASP8 (caspase 8): chromatin immunoprecipitation assay, inferred by curator [GTRD, ReMap, TRRUST]; PMID 15930301, 29087512, 29126285, 27924024
- CASP3 (caspase 3): chromatin immunoprecipitation assay, inferred by curator [ReMap, TRRUST]; PMID 15930301, 19290488, 29087512, 29126285
- DNASE1 (deoxyribonuclease 1): chromatin immunoprecipitation assay, inferred by curator [GTRD, TRRUST]; PMID 17956589, 29087512, 27924024
- CFLAR (CASP8 and FADD like apoptosis regulator): chromatin immunoprecipitation assay, inferred by curator [GTRD, ReMap, TRRUST]; PMID 29087512, 17956589, 29126285, 27924024
- ICAM3 (intercellular adhesion molecule 3): chromatin immunoprecipitation assay, inferred by curator [GTRD, ReMap, TRRUST]; PMID 27924024, 29087512, 29126285, 22479382
